GO term: mitochondrial nucleoid
Species: Bos taurus
Database: Gene Ontology annotations
Description: The region of a mitochondrion to which the DNA is confined.
Identifier: GO:0042645
Parent terms: is a nucleoid; is a intracellular membraneless organelle; part of mitochondrial matrix
Child terms with annotated genes: mitochondrial chromosome (1)
Aspect: cellular component
Evidence codes: IBA biological aspect of ancestor; IEA electronic annotation; ISS sequence or structural similarity

Genes annotated directly (9):
- DHX30 (DExH-box helicase 30): located in, IEA; ISS
- HSD17B10 (hydroxysteroid 17-beta dehydrogenase 10): located in, IEA; ISS
- POLQ (DNA polymerase theta): is active in, IEA
- SHMT2 (serine hydroxymethyltransferase 2): located in, IEA; ISS
- SSBP1 (single stranded DNA binding protein 1): located in, IEA; ISS | is active in, IBA
- TEFM (transcription elongation factor, mitochondrial): is active in, IBA | located in, ISS; IEA
- TFAM (transcription factor A, mitochondrial): is active in, IBA | located in, IEA; ISS
- TRMT10C (tRNA methyltransferase 10C, mitochondrial RNase P subunit): located in, ISS; IEA
- UQCC2 (ubiquinol-cytochrome c reductase complex assembly factor 2): located in, ISS; IEA

Genes annotated directly: located in, IEA (25):
A0AAA9TSS4, ACADVL, ATAD3A, CLPX, CPS1, DNA2, DNAJA3, ELAC2, FASTKD2, FASTKD5, GRSF1, HADHA, HSPA9, LONP1, LRPPRC, LRRC59, MTERF2, POLG, POLG2, POLRMT, SUPV3L1, TERT, TFB2M, TUFM, VDAC2
